GO term: mitochondrial intermembrane space chaperone complex
Species: Drosophila melanogaster
Database: Gene Ontology annotations
Description: mitochondrial protein-containing complex localised in the mitochondrial inner membrane space that chaperones proteins to the TIM22 complex for insertion into the mitochondrial inner membrane.
Identifier: GO:0042719
Synonyms: small TIM complex
Parent terms: is a mitochondrial protein-containing complex; part of mitochondrial intermembrane space
Aspect: cellular component
Evidence codes: IBA biological aspect of ancestor; IEA electronic annotation; ISS sequence or structural similarity

Genes annotated directly (7):
- Tim10 (Translocase of inner membrane 10): part of, ISS
- Tim13 (Tim13): part of, ISS; IBA; IEA
- CG42302 (uncharacterized protein): part of, ISS; IBA
- Tim9b (Translocase of inner membrane 9b): part of, ISS; IBA
- Tim8 (Tim8): part of, ISS
- Tim9a (Tim9a): part of, ISS; IBA
- CG34132 (uncharacterized protein): part of, ISS; IBA; IEA
